Organism: Homo sapiens
Source: ChEA3 tissue library, osteoblast
Content: genes co-expressed with the factor in samples of this tissue

Co-expressed genes (300):
BTBD1, RAB12, VTI1B, BCAP29, PABPC4, ATG12, RNASE4, RNF170, KCTD9, VAMP4, OSBPL1A, PCYOX1, UBL3, STS, SLC25A43, YY1, GCC2, RAB22A, RAB21, SLC9D1, GALNT11, PGRMC2, WASL, RAD17, MKRN1,
CCNG2, TRIQK, CEP63, ZFP2, KNDC1, BOD1L1, VPS4B, GGPS1, KIAA1143, FEZ2, RAB4A, TMED5, GINM1, PERP, TERF1P5, AIDA, ARID4A, TAF1, TM9SF3, MEX3C, MTX3, ACBD5, DCAF10, ZC3H6, LNPK,
STXBP3, RGPD2, SOS1, PLPP1, PLAG1, SYT9, OXR1, RPS6KB1, AP3S1, PPP4R3A, ASIC4, PPP2R5C, SLC25A24, SLC35A3, DCAF6, PLA2G12A, PTPRA, SAMD8, LNX1, HIPK2, CUL4A, LUC7L2, EPB41L1, PROX2, ARSK,
CLIP1, ERGIC2, TPR, APOOL, ULK2, IMPACT, TSC22D2, IFNAR1, ARMCX3, UBE2Q2, DCT, PPM1A, SGPP1, KLHDC1, RNF150, LAMTOR3, FBXL3, C14orf39, RALBP1, ZNF397, DUSP22, KAT6B, RP11-339B21.8, MMAA, SPPL2A,
RAB40B, KAZALD1, ARIH1, ERP44, TMEM248, RUFY2, GOLGA8J, LYRM7, FOXD4L5, TRMT1L, RP11-43F13.1, TM2D1, TAS2R6P, SERINC1, TMEM106B, ZNF425, WHAMMP2, NAPEPLD, ADRA2C, BTG1, CDON, USP12, RSRC2, RNMT, GNRH1,
ADCYAP1R1, WDR26, RSF1, PAM, TRAPPC6B, ARL1, HEATR9, MIGA1, MTMR10, HDAC11, INPP4B, ROCK1, NIPA1, PNPLA8, POLI, PKN2, PDGFB, PRMT2, SLK, CCDC121, FEM1C, C19orf18, SH3D19, SERINC3, CNOT4,
PTGR3, ATRX, FGF2, OR2A13P, AC027612.6, CDK19, ARID4B, EHBP1, ADPRHL1, RPL9P8, SAV1, FP325317.1, PPP2R5E, RP11-30L15.4, SMIM14, SGCB, FRA10AC1, NEK1, SCRN3, BTBD16, DENND10, CD164, DNAJC25-GNG10, FAM174A, RNF103,
GABPA, DNAJC25, RGPD1, CUL3, UGP2, GNAI1, RIOK3, PLEKHA1, CEP126, FBXW12, CEP112, KRR1, ABHD18, RP11-548H18.2, GMCL1, RCOR3, ZBTB1, ZCWPW2, MAP3K7, SUMF1, SYNE3, ATP8B3, ZDHHC20, GPX8, LPGAT1,
CTBS, TMEM167B, DEPP1, RP11-460N11.2, AC004754.3, JADE1, AGGF1, MTR, AC129778.2, TOB1, EEIG2, SMARCA2, HTR2B, SNAPC3, ARB2A, TMEM9B, TTC17, NAA30, HOOK3, FAM3C, RP11-574E24.3, TCEAL8, OR2A5, ACADSB, SEC62,
SSBP2, LSM14B, CEPT1, REEP5, SRMS, GPR155, ZNF497, C2orf69, SLC5A3, MAP3K2, PCDHA11, LMBRD1, SEC63, AZI2, TMCC1, EEF1AKMT3, LRRFIP2, EFHB, CEP290, UBTD2, CERT1, FAM20B, WNK1, TOR1AIP1, ZNF610,
UBE2H, FBXW2, ZKSCAN1, ZNF84, ATG4C, FAM177A1, CPSF1P1, RAB6D, TENT4B, CAB39, ABITRAM, CH17-164J11.1, GET1, KRIT1, PPP1R3G, NAALADL2, MAP7D3, RBMS1, RUNX1, LSM14A, AGAP9, BIRC2, DOC2GP, FER1L4, NDUFA5,
AHNAK2, CLCN3, MASP2, AC026348.1, RPS6KA3, SPEM2, ABCB10, KLF5, DPY19L2P4, ARRDC4, BNIP2, KBTBD7, SLC66A3, KCTD18, RAB5A, CH507-9B2.9, BLCAP, GOLGA1, RAB2A, LOX, DBT, SDC3, ZAP70, CTD-2015B23.2, RP11-460E7.8

Transcription factor: TCFL5 (transcription factor like 5)
